Organism: Caenorhabditis elegans
Source: Alliance of Genome Resources curated wild-type expression (part 3 of 18)
Further genes annotated only to more specific terms: 1231

Genes expressed here, continued:
- F35D11.3: (larva Ce, in situ reporter) PMID:15338614; (adult Ce, in situ reporter) PMID:15338614
- spe-21 (Palmitoyltransferase): (L2 larva Ce, in situ reporter) PMID:17244357; (L3 larva Ce, in situ reporter) PMID:17244357; 4 more
- elpc-3: (Nematoda Life Stage, in situ reporter) PMID:20107598
- riok-1: (larva Ce, in situ reporter) PMID:24929033; (adult Ce, in situ reporter) PMID:24929033
- cav-2: (larva Ce, in situ reporter) PMID:15338614; (Nematoda Life Stage, immunohistochemistry) PMID:19158391; 2 more
- rgs-3: (L3 larva Ce, in situ reporter) PMID:11997343; (embryo Ce, in situ reporter) PMID:11997343; 4 more
- clp-9: (larva Ce, in situ reporter) PMID:15338614; (adult Ce, in situ reporter) PMID:15338614
- F40G12.11 (Glutamic acid-rich protein): (adult Ce, RNA in situ) PMID:16854972
- dgn-1: (Nematoda Life Stage, immunohistochemistry) PMID:16611689; (Nematoda Life Stage, expression assay) PMID:31387941; 12 more
- umps-1 (Orotidine 5'-phosphate decarboxylase): (Nematoda Life Stage, in situ reporter) PMID:20148972
- pat-4: (L1 larva Ce, in situ reporter) PMID:12015115; (Nematoda Life Stage, in situ reporter) PMID:17662976; 10 more
- nhr-185: (larva Ce, in situ reporter) PMID:15338614; (adult Ce, in situ reporter) PMID:15338614
- prp-21: (Nematoda Life Stage, immunohistochemistry) PMID:7971282
- sqv-4: (Nematoda Life Stage, immunohistochemistry) PMID:12391315; (adult hermaphrodite Ce, immunohistochemistry) PMID:12391315; 1 more
- hgo-1: (Nematoda Life Stage, in situ reporter) PMID:21611156; (larva Ce, in situ reporter) PMID:21611156; 3 more
- adah-1: (adult Ce, in situ reporter) PMID:15338614; (larva Ce, in situ reporter) PMID:15338614
- msp-29: (Nematoda Life Stage, immunohistochemistry) PMID:15975936
- ddb-1: (Nematoda Life Stage, expression assay) PMID:31738749
- C09F5.1 (BRICHOS domain-containing protein;BRICHOS domain-containing protein C09F5.1): (all stages Ce, in situ reporter) PMID:29534049
- ldp-1: (larva Ce, in situ reporter) PMID:15338614; (adult Ce, in situ reporter) PMID:15338614
- gst-33: (adult Ce, in situ reporter) PMID:15338614; (larva Ce, in situ reporter) PMID:15338614
- F58G1.2: (fully-elongated embryo Ce, in situ reporter) PMID:17244357; (adult Ce, in situ reporter) PMID:17244357; 4 more
- adt-1: (adult Ce, in situ reporter) PMID:11997343; (adult Ce, in situ reporter) PMID:11796737; 4 more
- cid-1 (4Fe-4S ferredoxin-type domain-containing protein): (L1 larva Ce, in situ reporter) PMID:16741121; (adult Ce, in situ reporter) PMID:16741121; 6 more
- cha-1: (Nematoda Life Stage, immunohistochemistry) PMID:18041778
- tag-335: (larva Ce, in situ reporter) PMID:15338614
- icd-1: (L2 larva Ce, immunohistochemistry) PMID:12944970; (L1 larva Ce, immunohistochemistry) PMID:12944970; 6 more
- csn-2: (larva Ce, in situ reporter) PMID:15338614
- abtm-1: (embryo Ce, in situ reporter) PMID:21464130; (Nematoda Life Stage, in situ reporter) PMID:21464130; 1 more
- zmp-2: (comma embryo Ce, in situ reporter) PMID:20600277; (2-fold embryo Ce, in situ reporter) PMID:20600277; 2 more
- sec-8: (Nematoda Life Stage, in situ reporter) PMID:25102190; (Nematoda Life Stage, in situ reporter) PMID:26459596
- nekl-2: (Nematoda Life Stage, expression assay) PMID:27799278
- K12H4.5: (adult Ce, in situ reporter) PMID:15338614; (larva Ce, in situ reporter) PMID:15338614
- sra-14: (adult Ce, in situ reporter) PMID:15338614; (larva Ce, in situ reporter) PMID:15338614
- ges-1: (L1 larva Ce, in situ reporter) PMID:7649372; (L2 larva Ce, in situ reporter) PMID:7649372; 10 more
- ZC317.1: (larva Ce, in situ reporter) PMID:15338614; (adult Ce, in situ reporter) PMID:15338614
- nrde-2: (Nematoda Life Stage, in situ reporter) PMID:20543824; (Nematoda Life Stage, expression assay) PMID:33055090
- abu-1: (Nematoda Life Stage, expression assay) PMID:12186849; (Nematoda Life Stage, in situ reporter) PMID:12186849
- mrpl-44: (Nematoda Life Stage, in situ reporter) PMID:21611156; (adult Ce, in situ reporter) PMID:7581455
- R09B5.11: (embryo Ce, in situ reporter) PMID:23826391; (L2 larva Ce, in situ reporter) PMID:23826391; 2 more
- dhs-9: (Nematoda Life Stage, in situ reporter) PMID:29702244; (adult Ce, in situ reporter) PMID:15338614; 1 more
- wdfy-2: (Nematoda Life Stage, immunohistochemistry) PMID:16873553; (Nematoda Life Stage, in situ reporter) PMID:29572244; 1 more
- unc-63: (adult Ce, in situ reporter) PMID:15338614; (larva Ce, in situ reporter) PMID:15338614
- C29G2.2: (adult Ce, in situ reporter) PMID:15338614; (larva Ce, in situ reporter) PMID:15338614
- F26F4.6: (larva Ce, in situ reporter) PMID:15338614; (adult Ce, in situ reporter) PMID:15338614
- sma-2: (adult Ce, in situ reporter) PMID:15338614; (larva Ce, in situ reporter) PMID:15338614
- bcl-7: (Nematoda Life Stage, in situ reporter) PMID:25569233
- cil-7: (Nematoda Life Stage, in situ reporter) PMID:26041936
- msp-54: (Nematoda Life Stage, immunohistochemistry) PMID:15975936
- drl-1: (Nematoda Life Stage, in situ reporter) PMID:34849856
- nhr-60: (adult Ce, RT-PCR) PMID:17579999; (L3 larva Ce, RT-PCR) PMID:17579999; 11 more
- hlh-28: (embryo Ce, RT-PCR) PMID:17258327; (adult Ce, RT-PCR) PMID:17258327; 4 more
- lrr-1: (Nematoda Life Stage, immunohistochemistry) PMID:20978077
- C16C10.4: (adult Ce, in situ reporter) PMID:15338614; (embryo Ce, in situ reporter) PMID:11997343; 2 more
- mask-1: (adult Ce, in situ reporter) PMID:15338614; (larva Ce, in situ reporter) PMID:15338614
- kel-3: (adult Ce, in situ reporter) PMID:15338614; (larva Ce, in situ reporter) PMID:15338614; 1 more
- nos-1: (fully-elongated embryo Ce, immunohistochemistry) PMID:10518502; (gastrulating embryo Ce, immunohistochemistry) PMID:10518502; 3 more
- let-418: (embryo Ce, in situ reporter) PMID:21060680; (larva Ce, in situ reporter) PMID:15338614; 5 more
- C01H6.4: (larva Ce, in situ reporter) PMID:15338614; (adult Ce, in situ reporter) PMID:15338614
- rde-2: (L3 larva Ce, in situ reporter) PMID:22713602; (Nematoda Life Stage, in situ reporter) PMID:22713602; 4 more
- sli-1: (gastrulating embryo Ce, in situ reporter) PMID:23271977; (fully-elongated embryo Ce, in situ reporter) PMID:23271977; 7 more
- vab-8: (larva Ce, immunohistochemistry) PMID:9581759; (embryo Ce, immunohistochemistry) PMID:9581759; 1 more
- frm-3: (Nematoda Life Stage, in situ reporter) PMID:32471987; (Nematoda Life Stage, in situ reporter) PMID:26575289
- K06H7.8: (Nematoda Life Stage, in situ reporter) PMID:16049479; (larva Ce, in situ reporter) PMID:15338614
- spe-18: (Nematoda Life Stage, immunohistochemistry) PMID:33558389
- secs-1: (adult Ce, in situ reporter) PMID:17244357; (L2 larva Ce, in situ reporter) PMID:17244357; 5 more
- old-1: (Nematoda Life Stage, expression assay) PMID:37725647; (adult Ce, in situ reporter) PMID:11591319
- mig-39 (HAT C-terminal dimerization domain-containing protein;Zinc finger BED domain-containing protein 39): (Nematoda Life Stage, immunohistochemistry) PMID:25446539
- gsa-1: (L1 larva Ce, in situ reporter) PMID:9203577; (L2 larva Ce, in situ reporter) PMID:9203577; 12 more
- glt-7: (embryo Ce, in situ reporter) PMID:17681948; (L1 larva Ce, in situ reporter) PMID:17681948; 3 more
- cit-1.1: (Nematoda Life Stage, in situ reporter) PMID:23903194
- dpy-21: (Nematoda Life Stage, immunohistochemistry) PMID:14660541; (Nematoda Life Stage, immunohistochemistry) PMID:28867287
- cest-17: (L4 larva Ce, in situ reporter) PMID:15492775; (embryo Ce, in situ reporter) PMID:15492775; 4 more
- unc-31 (Calcium-dependent secretion activator): (Nematoda Life Stage, in situ reporter) PMID:17553987; (Nematoda Life Stage, expression assay) PMID:36302635; 1 more
- dkf-2: (larva Ce, in situ reporter) PMID:15338614; (L2 larva Ce, in situ reporter) PMID:19671928; 9 more
- nhr-30: (Nematoda Life Stage, in situ reporter) PMID:22901814; (larva Ce, in situ reporter) PMID:15338614; 1 more
- R02F2.1: (adult Ce, in situ reporter) PMID:15338614; (larva Ce, in situ reporter) PMID:15338614
- atn-1: (larva Ce, in situ reporter) PMID:15338614; (adult Ce, in situ reporter) PMID:15338614; 1 more
- dylt-3: (Nematoda Life Stage, in situ reporter) PMID:25778918
- exp-2: (Nematoda Life Stage, in situ reporter) PMID:26762178
- mks-3: (Nematoda Life Stage, in situ reporter) PMID:21422230; (embryo Ce, in situ reporter) PMID:21740898; 6 more
- pinn-1: (all stages Ce, RT-PCR) PMID:22683625; (Nematoda Life Stage, expression assay) PMID:28087624; 1 more
- dys-1: (Nematoda Life Stage, in situ reporter) PMID:26358775; (Nematoda Life Stage, in situ reporter) PMID:16049479; 6 more
- Y102A11A.2: (larva Ce, in situ reporter) PMID:15338614; (adult Ce, in situ reporter) PMID:15338614
- drr-2: (embryo Ce, in situ reporter) PMID:20456299; (L2 larva Ce, in situ reporter) PMID:20456299; 4 more
- mir-256: (L4 larva Ce, RT-PCR) PMID:23599497; (embryo Ce, RT-PCR) PMID:23599497; 4 more
- ssup-72 (RNA polymerase II subunit A C-terminal domain phosphatase ssup-72): (Nematoda Life Stage, in situ reporter) PMID:26588990
- cpsf-3: (larva Ce, in situ reporter) PMID:15338614; (adult Ce, in situ reporter) PMID:15338614
- W06A7.2: (Nematoda Life Stage, in situ reporter) PMID:21611156
- F08B12.4: (Nematoda Life Stage, in situ reporter) PMID:21611156
- mtre-1: (larva Ce, in situ reporter) PMID:15338614
- C56G2.9: (larva Ce, in situ reporter) PMID:15338614; (adult Ce, in situ reporter) PMID:15338614
- set-2: (adult Ce, immunohistochemistry) PMID:11729150; (embryo Ce, immunohistochemistry) PMID:11729150; 11 more
- alg-2: (adult Ce, western) PMID:29927939; (L1 larva Ce, in situ reporter) PMID:22448270; 10 more
- smn-1: (all stages Ce, northern) PMID:10545592; (Nematoda Life Stage, immunohistochemistry) PMID:10545592; 4 more
- lon-3: (L3 larva Ce, in situ reporter) PMID:12524338; (L3 larva Ce, in situ reporter) PMID:12019225; 11 more
- lin-12: (Nematoda Life Stage, in situ reporter) PMID:12478297; (Nematoda Life Stage, in situ reporter) PMID:9671583; 33 more
- hst-2: (embryo Ce, in situ reporter) PMID:15003172; (L3 larva Ce, in situ reporter) PMID:15671174; 11 more
- vha-17: (comma embryo Ce, immunohistochemistry) PMID:15866168; (fully-elongated embryo Ce, immunohistochemistry) PMID:15866168; 9 more
- vha-7 (V-type proton ATPase 116 kDa subunit a 4): (adult Ce, RNA in situ) PMID:11110798; (L4 larva Ce, RNA in situ) PMID:11110798; 1 more
- sor-1: (larva Ce, in situ reporter) PMID:16501168; (Nematoda Life Stage, immunohistochemistry) PMID:16501168; 4 more
- ins-5: (L2 larva Ce, in situ reporter) PMID:11274053; (L4 larva Ce, in situ reporter) PMID:11274053; 6 more
- dyb-1: (Nematoda Life Stage, in situ reporter) PMID:22131396; (3-fold embryo Ce, in situ reporter) PMID:11243807; 7 more
- ceh-84: (larva Ce, in situ reporter) PMID:15338614; (embryo Ce, expression assay) PMID:33294776; 1 more
- argn-1: (Nematoda Life Stage, in situ reporter) PMID:32305173
- unc-10: (L3 larva Ce, immunohistochemistry) PMID:11559854; (L1 larva Ce, immunohistochemistry) PMID:11559854; 3 more
- elt-4 (putative transcription factor elt-4): (Nematoda Life Stage, in situ reporter) PMID:14573471; (Nematoda Life Stage, in situ reporter) PMID:22901814; 9 more
- vit-6: (adult Ce, in situ reporter) PMID:15338614; (larva Ce, in situ reporter) PMID:15338614
- B0285.6: (adult Ce, in situ reporter) PMID:11997343; (L4 larva Ce, in situ reporter) PMID:11997343; 3 more
- sri-24: (larva Ce, in situ reporter) PMID:15338614
- par-3: (Nematoda Life Stage, in situ reporter) PMID:25102190; (Nematoda Life Stage, immunohistochemistry) PMID:8521491; 7 more
- ess-2: (L4 larva Ce, in situ reporter) PMID:17244357; (L2 larva Ce, in situ reporter) PMID:17244357; 4 more
- rpn-13: (L4 larva Ce, in situ reporter) PMID:17244357; (L2 larva Ce, in situ reporter) PMID:17244357; 4 more
- rop-1: (all stages Ce, in situ reporter) PMID:9872955; (L3 larva Ce, in situ reporter) PMID:17244357; 6 more
- lgc-50: (Nematoda Life Stage, expression assay) PMID:34388373
- rab-1: (larva Ce, in situ reporter) PMID:15338614; (adult Ce, in situ reporter) PMID:15338614
- dph-3: (Nematoda Life Stage, in situ reporter) PMID:21611156
- phyh-1: (L1 larva Ce, in situ reporter) PMID:17244357; (L4 larva Ce, in situ reporter) PMID:17244357; 3 more
- snr-5: (adult Ce, in situ reporter) PMID:15338614; (adult Ce, immunohistochemistry) PMID:12225665; 3 more
- tsp-6: (Nematoda Life Stage, in situ reporter) PMID:35334227
- rhgf-1 (Guanine nucleotide exchange factor): (Nematoda Life Stage, in situ reporter) PMID:25359212
- acr-23 (Acetylcholine receptor monepantel-1;Betaine receptor acr-23): (adult Ce, in situ reporter) PMID:23950710; (L3 larva Ce, in situ reporter) PMID:23950710; 2 more
- spe-26: (adult Ce, RNA in situ) PMID:7744249
- pak-1: (L4 larva Ce, in situ reporter) PMID:23019370; (L4 larva Ce, in situ reporter) PMID:9535804; 17 more
- ced-11: (L1 larva Ce, in situ reporter) PMID:11997343; (2-fold embryo Ce, in situ reporter) PMID:28760991; 4 more
- unc-104: (Nematoda Life Stage, in situ reporter) PMID:11356862; (Nematoda Life Stage, in situ reporter) PMID:21771813; 6 more
- spe-5: (Nematoda Life Stage, immunohistochemistry) PMID:22446317
- ddo-1 (D-aspartate oxidase 1;FAD dependent oxidoreductase domain-containing protein): (3-fold embryo Ce, in situ reporter) PMID:22393259; (L4 larva Ce, in situ reporter) PMID:22393259; 5 more
- panl-2: (adult Ce, in situ reporter) PMID:15338614; (larva Ce, in situ reporter) PMID:15338614
- srz-94: (larva Ce, in situ reporter) PMID:15338614; (adult Ce, in situ reporter) PMID:15338614
- bkip-1: (Nematoda Life Stage, in situ reporter) PMID:21148004
- pyk-2: (Nematoda Life Stage, in situ reporter) PMID:21611156; (larva Ce, in situ reporter) PMID:21611156; 3 more
- egl-20: (1.5-fold embryo Ce, in situ reporter) PMID:16516839; (all stages Ce, in situ reporter) PMID:23879250; 26 more
- scav-3: (adult Ce, in situ reporter) PMID:15338614; (larva Ce, in situ reporter) PMID:15338614; 2 more
- lsy-22: (embryo Ce, in situ reporter) PMID:20431118; (L3 larva Ce, in situ reporter) PMID:20431118; 5 more
- par-1: (Nematoda Life Stage, immunohistochemistry) PMID:7758115; (blastula embryo Ce, immunohistochemistry) PMID:7758115; 11 more
- ugt-63: (larva Ce, in situ reporter) PMID:20929438; (adult Ce, in situ reporter) PMID:20929438
- nlp-43: (adult Ce, in situ reporter) PMID:15338614; (larva Ce, in situ reporter) PMID:15338614
- sel-7 (Putative transcription factor sel-7): (Nematoda Life Stage, in situ reporter) PMID:15020414
- tat-1: (L2 larva Ce, in situ reporter) PMID:21170358; (Nematoda Life Stage, in situ reporter) PMID:21170358; 7 more
- rad-23: (Nematoda Life Stage, in situ reporter) PMID:26490867
- rack-1: (Nematoda Life Stage, in situ reporter) PMID:21124943; (Nematoda Life Stage, in situ reporter) PMID:16049479
- let-4: (Nematoda Life Stage, expression assay) PMID:32975517; (larva Ce, in situ reporter) PMID:22278925; 3 more
- mnp-1: (larva Ce, in situ reporter) PMID:15338614; (adult Ce, in situ reporter) PMID:15338614; 3 more
- ace-1: (3-fold embryo Ce, in situ reporter) PMID:10438595; (2-fold embryo Ce, in situ reporter) PMID:10438595; 3 more
- sea-2: (L4 larva Ce, in situ reporter) PMID:21471153; (L3 larva Ce, in situ reporter) PMID:21471153; 6 more
- rsd-3: (Nematoda Life Stage, in situ reporter) PMID:27306325
- ptr-18: (Nematoda Life Stage, in situ reporter) PMID:33872306
- lin-2: (Nematoda Life Stage, in situ reporter) PMID:32471987; (Nematoda Life Stage, expression assay) PMID:33526581; 1 more
- rpoa-2: (Nematoda Life Stage, in situ reporter) PMID:24278030; (larva Ce, in situ reporter) PMID:15338614; 1 more
- toe-4: (larva Ce, in situ reporter) PMID:15338614; (adult Ce, in situ reporter) PMID:15338614
- zen-4: (Nematoda Life Stage, in situ reporter) PMID:17456550; (Nematoda Life Stage, immunohistochemistry) PMID:15854913; 8 more
- ceh-28: (fully-elongated embryo Ce, in situ reporter) PMID:17244357; (fully-elongated embryo Ce, in situ reporter) PMID:18161854; 14 more
- mdt-28: (Nematoda Life Stage, expression assay) PMID:28603670; (L2 larva Ce, in situ reporter) PMID:11997343; 13 more
- rsp-1: (L2 larva Ce, in situ reporter) PMID:8398155; (L4 larva Ce, in situ reporter) PMID:8398155; 9 more
- sbp-1: (Nematoda Life Stage, in situ reporter) PMID:22901814
- ndx-1: (3-fold embryo Ce, in situ reporter) PMID:21611156; (1.5-fold embryo Ce, in situ reporter) PMID:21611156; 13 more
- arr-1: (Nematoda Life Stage, in situ reporter) PMID:15878875; (adult Ce, in situ reporter) PMID:15338614; 2 more
- Y69A2AR.18: (adult Ce, in situ reporter) PMID:15338614; (larva Ce, in situ reporter) PMID:15338614
- inx-6: (fully-elongated embryo Ce, in situ reporter) PMID:12857852; (fully-elongated embryo Ce, in situ reporter) PMID:19621339; 11 more
- unc-86 (Transcription factor unc-86): (2-fold embryo Ce, in situ reporter) PMID:29553368; (embryo Ce, immunohistochemistry) PMID:2257628; 12 more
- tra-2: (all stages Ce, northern) PMID:8402916; (Nematoda Life Stage, in situ reporter) PMID:11124807
- hsp-43: (Nematoda Life Stage, in situ reporter) PMID:33238119; (adult Ce, immunohistochemistry) PMID:10880338; 4 more
- cerk-1: (larva Ce, in situ reporter) PMID:15338614; (adult Ce, in situ reporter) PMID:15338614
- rnr-1: (larva Ce, in situ reporter) PMID:15338614; (adult Ce, in situ reporter) PMID:15338614
- eat-17: (adult Ce, in situ reporter) PMID:15338614; (larva Ce, in situ reporter) PMID:15338614
- cgef-1: (Nematoda Life Stage, in situ reporter) PMID:23424200; (Nematoda Life Stage, in situ reporter) PMID:19923324
- col-41: (L2 larva Ce, in situ reporter) PMID:29604168
- mtm-9: (Nematoda Life Stage, in situ reporter) PMID:14565969
- gtbp-1: (Nematoda Life Stage, expression assay) PMID:31378567; (Nematoda Life Stage, expression assay) PMID:34661238
- msp-59: (Nematoda Life Stage, immunohistochemistry) PMID:15975936
- mei-1: (Nematoda Life Stage, in situ reporter) PMID:17178907; (all stages Ce, northern) PMID:8150281; 2 more
- kin-4: (Nematoda Life Stage, in situ reporter) PMID:30773781
- F38A5.2: (adult Ce, in situ reporter) PMID:15338614; (larva Ce, in situ reporter) PMID:15338614
- fubl-1: (adult Ce, in situ reporter) PMID:15338614; (larva Ce, in situ reporter) PMID:15338614
- pink-1: (L2 larva Ce, in situ reporter) PMID:19251702; (adult Ce, in situ reporter) PMID:19251702; 4 more
- far-6: (L2 larva Ce, expression assay) PMID:12502713; (adult Ce, in situ reporter) PMID:15338614; 6 more
- cni-1: (Nematoda Life Stage, in situ reporter) PMID:24094107
- nex-4: (L2 larva Ce, RT-PCR) PMID:17169974; (L3 larva Ce, RT-PCR) PMID:17169974; 4 more
- sur-2: (L3 larva Ce, in situ reporter) PMID:7557379
- mir-79: (2-fold embryo Ce, in situ reporter) PMID:24052309; (L3 larva Ce, RT-PCR) PMID:23599497; 25 more
- fkh-7: (comma embryo Ce, in situ reporter) PMID:23586691; (adult Ce, in situ reporter) PMID:23586691; 16 more
- rpia-1: (L2 larva Ce, in situ reporter) PMID:7581455; (adult Ce, in situ reporter) PMID:7581455; 6 more
- srab-16: (larva Ce, in situ reporter) PMID:15338614; (adult Ce, in situ reporter) PMID:15338614; 1 more
- bug-1: (larva Ce, in situ reporter) PMID:15338614; (adult Ce, in situ reporter) PMID:15338614
- W04G3.5: (adult Ce, in situ reporter) PMID:15338614
- nhr-80: (Nematoda Life Stage, in situ reporter) PMID:21423649
- pfn-3: (L2 larva Ce, immunohistochemistry) PMID:16317718; (fully-elongated embryo Ce, immunohistochemistry) PMID:16317718; 9 more
- selt-1.1: (Nematoda Life Stage, in situ reporter) PMID:28347729
- fkb-4: (adult Ce, RT-PCR) PMID:17339317; (L4 larva Ce, RT-PCR) PMID:17339317; 4 more
- str-44: (Nematoda Life Stage, in situ reporter) PMID:24646679
- dyla-1: (adult Ce, in situ reporter) PMID:17244357; (fully-elongated embryo Ce, in situ reporter) PMID:17244357; 4 more
- nfyc-1 (Nuclear transcription factor Y subunit nfyc-1): (Nematoda Life Stage, in situ reporter) PMID:17574230; (L4 larva Ce, in situ reporter) PMID:17244357; 14 more
- sysm-1: (L4 larva Ce, in situ reporter) PMID:26731517
- klc-2: (Nematoda Life Stage, immunohistochemistry) PMID:19605495; (Nematoda Life Stage, in situ reporter) PMID:15563606; 2 more
- che-11: (larva Ce, in situ reporter) PMID:15338614; (adult Ce, in situ reporter) PMID:15338614
- gla-3: (embryo Ce, in situ reporter) PMID:16912277; (Nematoda Life Stage, immunohistochemistry) PMID:16912277; 11 more
- Y108G3AL.2: (adult Ce, in situ reporter) PMID:15338614; (larva Ce, in situ reporter) PMID:15338614
- mab-7 (Protein male abnormal 7): (3-fold embryo Ce, in situ reporter) PMID:17959165; (adult Ce, in situ reporter) PMID:17959165; 6 more
- ung-1: (Nematoda Life Stage, in situ reporter) PMID:39149885
- gcy-32: (postembryonic Ce, in situ reporter) PMID:9096403
- W05H12.1: (L4 larva Ce, in situ reporter) PMID:17244357; (fully-elongated embryo Ce, in situ reporter) PMID:17244357; 4 more
- F57A8.1: (fully-elongated embryo Ce, in situ reporter) PMID:17244357; (L2 larva Ce, in situ reporter) PMID:11997343; 12 more
- dyrb-1: (Nematoda Life Stage, in situ reporter) PMID:17908918; (Nematoda Life Stage, in situ reporter) PMID:21173218; 2 more
- rin-1: (Nematoda Life Stage, in situ reporter) PMID:23900541; (adult Ce, in situ reporter) PMID:23900541; 2 more
- fasn-1: (L2 larva Ce, in situ reporter) PMID:21524356; (L3 larva Ce, in situ reporter) PMID:21524356; 2 more
- fut-1: (embryo Ce, in situ reporter) PMID:17369288; (L3 larva Ce, in situ reporter) PMID:17369288; 4 more
- hil-5: (all stages Ce, immunohistochemistry) PMID:11245572; (Nematoda Life Stage, immunohistochemistry) PMID:11245572
- mrpl-40: (adult Ce, in situ reporter) PMID:17244357; (L1 larva Ce, in situ reporter) PMID:17244357; 4 more
- epg-3: (Nematoda Life Stage, in situ reporter) PMID:20550938; (larva Ce, in situ reporter) PMID:15338614; 1 more
- F14B6.2 (Lactamase_B domain-containing protein): (Nematoda Life Stage, in situ reporter) PMID:21611156
- cca-1: (adult Ce, in situ reporter) PMID:15338614; (larva Ce, in situ reporter) PMID:15338614
- ccch-3: (L2 larva Ce, in situ reporter) PMID:17244357; (adult Ce, in situ reporter) PMID:17244357; 4 more
- ahr-1: (L1 larva Ce, in situ reporter) PMID:15136141; (Nematoda Life Stage, in situ reporter) PMID:15136141; 8 more
- toca-2: (Nematoda Life Stage, in situ reporter) PMID:25775511; (L4 larva Ce, in situ reporter) PMID:11997343; 5 more
- K09A11.1: (Nematoda Life Stage, in situ reporter) PMID:22901814
- mut-15 (MUTator): (L2 larva Ce, in situ reporter) PMID:22713602; (L3 larva Ce, in situ reporter) PMID:22713602; 4 more
- flad-1: (larva Ce, RT-PCR) PMID:22306247; (adult Ce, RT-PCR) PMID:22306247; 1 more
- daf-15: (all stages Ce, immunohistochemistry) PMID:35479415
- nhr-166: (adult Ce, in situ reporter) PMID:17244357; (L1 larva Ce, in situ reporter) PMID:17244357; 4 more
- atp-2: (larva Ce, in situ reporter) PMID:15338614; (Nematoda Life Stage, in situ reporter) PMID:15563610; 1 more
- pkc-2: (Nematoda Life Stage, northern) PMID:9045693; (L1 larva Ce, northern) PMID:9045693; 4 more
- abf-1: (L3 larva Ce, in situ reporter) PMID:11772394; (L1 larva Ce, in situ reporter) PMID:11772394; 5 more
- npp-7: (Nematoda Life Stage, in situ reporter) PMID:20335358
- Y70G10A.3: (L2 larva Ce, in situ reporter) PMID:11997343; (L1 larva Ce, in situ reporter) PMID:11997343; 4 more
- strm-1: (L3 larva Ce, in situ reporter) PMID:19531354; (L1 larva Ce, in situ reporter) PMID:19531354; 5 more
- F45D11.14: (L4 larva Ce, in situ reporter) PMID:11997343; (adult Ce, in situ reporter) PMID:11997343; 3 more
- cpg-3: (adult Ce, RNA in situ) PMID:16854972
- mir-272: (L3 larva Ce, RT-PCR) PMID:23599497; (adult Ce, RT-PCR) PMID:23599497; 4 more
- col-12: (L3 larva Ce, RT-PCR) PMID:8670866; (adult Ce, in situ reporter) PMID:8670866; 18 more
- ceh-43: (postembryonic Ce, in situ reporter) PMID:11747075; (fully-elongated embryo Ce, in situ reporter) PMID:11747075; 8 more
- sft-4: (Nematoda Life Stage, in situ reporter) PMID:29643117; (adult Ce, in situ reporter) PMID:15338614; 3 more
- gpa-3: (L1 larva Ce, in situ reporter) PMID:9055081; (fully-elongated embryo Ce, in situ reporter) PMID:9055081; 5 more
- srsx-9: (larva Ce, in situ reporter) PMID:15338614; (adult Ce, in situ reporter) PMID:15338614
- flp-21: (larva Ce, in situ reporter) PMID:15338614; (adult Ce, in situ reporter) PMID:15338614
- capg-2: (Nematoda Life Stage, in situ reporter) PMID:16094371; (embryo Ce, in situ reporter) PMID:11997343
- adr-1: (enclosing embryo Ce, in situ reporter) PMID:12426375; (L2 larva Ce, in situ reporter) PMID:12426375; 11 more
- aly-3: (Nematoda Life Stage, in situ reporter) PMID:30146163
- rbm-5: (Nematoda Life Stage, in situ reporter) PMID:30295127
- gipc-2: (adult Ce, in situ reporter) PMID:15338614; (larva Ce, in situ reporter) PMID:15338614
- fic-1: (Nematoda Life Stage, immunohistochemistry) PMID:27138431
- rbd-1: (adult Ce, western) PMID:14872060; (L3 larva Ce, immunohistochemistry) PMID:14872060; 11 more
- mmad-1: (adult Ce, in situ reporter) PMID:11997343; (embryo Ce, in situ reporter) PMID:11997343; 4 more
- tmc-1: (Nematoda Life Stage, in situ reporter) PMID:23364694; (Nematoda Life Stage, expression assay) PMID:29395910
- fkb-2: (unfertilized egg Ce, RT-PCR) PMID:22683625; (dauer larva Ce, RT-PCR) PMID:22683625; 2 more
- istr-1: (adult Ce, in situ reporter) PMID:15338614; (larva Ce, in situ reporter) PMID:15338614
- madd-4: (adult Ce, in situ reporter) PMID:15338614; (adult Ce, in situ reporter) PMID:22014523; 8 more
- D2007.1: (adult Ce, in situ reporter) PMID:17848203; (L1 larva Ce, in situ reporter) PMID:17848203; 4 more
- mir-60: (L3 larva Ce, RT-PCR) PMID:23599497; (adult Ce, in situ reporter) PMID:18981266; 22 more
- pat-10: (all stages Ce, immunohistochemistry) PMID:10402470
- kal-1: (Nematoda Life Stage, immunohistochemistry) PMID:11983919; (L3 larva Ce, in situ reporter) PMID:11983919; 17 more
- ceh-93: (adult Ce, in situ reporter) PMID:17244357; (adult Ce, in situ reporter) PMID:15338614; 5 more
- rib-1: (Nematoda Life Stage, in situ reporter) PMID:28068429
- gob-1: (L3 larva Ce, in situ reporter) PMID:16197937; (embryo Ce, in situ reporter) PMID:16197937; 7 more
- pbo-4: (Nematoda Life Stage, in situ reporter) PMID:18191228; (Nematoda Life Stage, in situ reporter) PMID:12021279
- flp-11 (SPLDEEDFAPESPLQ-amide): (all stages Ce, RT-PCR) PMID:9685599; (Nematoda Life Stage, immunohistochemistry) PMID:12657671
- ift-139 (Tetratricopeptide repeat protein 21 homolog): (Nematoda Life Stage, in situ reporter) PMID:27515926
- nlp-11 (Neuropeptide-like peptide 11): (bean embryo Ce, in situ reporter) PMID:11717458; (enclosing embryo Ce, in situ reporter) PMID:11717458; 2 more
- dyf-2 (WD repeat-containing protein dyf-2): (larva Ce, in situ reporter) PMID:15338614; (adult Ce, in situ reporter) PMID:15338614
- trpp-5: (Nematoda Life Stage, in situ reporter) PMID:21611156
- hil-7: (all stages Ce, immunohistochemistry) PMID:11245572; (Nematoda Life Stage, immunohistochemistry) PMID:11245572
- mml-1: (Nematoda Life Stage, in situ reporter) PMID:27001890; (L3 larva Ce, in situ reporter) PMID:17826759; 8 more
- sand-1: (Nematoda Life Stage, expression assay) PMID:17203072; (Nematoda Life Stage, in situ reporter) PMID:17203072
- mec-2 (Band 7 domain-containing protein;Mechanosensory protein 2): (Nematoda Life Stage, expression assay) PMID:34875684; (Nematoda Life Stage, in situ reporter) PMID:34875684; 3 more
- hel-1: (Nematoda Life Stage, in situ reporter) PMID:26195740; (adult Ce, in situ reporter) PMID:15338614; 1 more
- ooc-5: (Nematoda Life Stage, immunohistochemistry) PMID:11714689; (blastula embryo Ce, immunohistochemistry) PMID:11714689
- dpf-6: (larva Ce, in situ reporter) PMID:15338614; (adult Ce, in situ reporter) PMID:15338614
- bar-1: (Nematoda Life Stage, in situ reporter) PMID:19154732; (Nematoda Life Stage, immunohistochemistry) PMID:9716532; 8 more
- unc-59: (embryo Ce, expression assay) PMID:32550451; (L2 larva Ce, in situ reporter) PMID:12941631; 9 more
- mnr-1: (larva Ce, in situ reporter) PMID:24120132; (larva Ce, in situ reporter) PMID:15338614; 1 more
- rab-14: (Nematoda Life Stage, in situ reporter) PMID:20921409
- srr-6: (larva Ce, in situ reporter) PMID:15338614; (adult Ce, in situ reporter) PMID:15338614
- F53F1.4: (embryo Ce, in situ reporter) PMID:31242447
- F23H11.4: (Nematoda Life Stage, in situ reporter) PMID:16049479
- nasp-1: (Nematoda Life Stage, in situ reporter) PMID:16049479
- ebax-1 (SWIM-type domain-containing protein): (Nematoda Life Stage, in situ reporter) PMID:24012004; (embryo Ce, in situ reporter) PMID:24012004; 1 more
- dsh-1: (Nematoda Life Stage, expression assay) PMID:29348144; (Nematoda Life Stage, in situ reporter) PMID:29463707; 6 more
- his-70: (Nematoda Life Stage, expression assay) PMID:29636369
- Y76B12C.3: (larva Ce, in situ reporter) PMID:15338614; (adult Ce, in situ reporter) PMID:15338614
- tomm-7: (adult Ce, in situ reporter) PMID:15338614; (larva Ce, in situ reporter) PMID:15338614
- T15B12.1: (Nematoda Life Stage, in situ reporter) PMID:21611156
- mlt-7: (L3 larva Ce, in situ reporter) PMID:19406744; (adult Ce, in situ reporter) PMID:19406744; 4 more
- srsx-3: (Nematoda Life Stage, in situ reporter) PMID:15620651; (Nematoda Life Stage, in situ reporter) PMID:24646679
- dnj-17: (Nematoda Life Stage, in situ reporter) PMID:27185401
- F21G4.1: (larva Ce, in situ reporter) PMID:15338614; (adult Ce, in situ reporter) PMID:15338614
- aco-2: (L2 larva Ce, RNA in situ) PMID:16854972; (L1 larva Ce, RNA in situ) PMID:16854972; 4 more
- cyb-3: (L2 larva Ce, immunohistochemistry) PMID:19829076; (adult Ce, RT-PCR) PMID:28705837; 11 more
- che-3: (all stages Ce, in situ reporter) PMID:10790327

Structure: C. elegans anatomical entity
An anatomical entity of the nematode Caenorhabditis elegans.
Identifier: WBbt:0000100
Child terms with annotated genes: Cell (4923); Functional system (5725); Anatomy (5205); Nucleus (8)
